# AMP transmembrane transporter activity

Organism: Xenopus tropicalis
Source: Gene Ontology annotations
Aspect: molecular function
Evidence codes: IBA biological aspect of ancestor; ISS sequence or structural similarity

Enables the transfer of AMP, adenosine monophosphate, from one side of a membrane to the other.

Genes annotated directly (2):
- slc25a17 (solute carrier family 25 member 17): enables, IBA
- slc25a42 (solute carrier family 25 member 42): enables, ISS

Identifier: GO:0080122
Synonyms: adenosine monophosphate transmembrane transporter activity
Parent terms: is a adenine nucleotide transmembrane transporter activity; is a purine ribonucleotide transmembrane transporter activity
